Organism: Homo sapiens
Source: Harmonizome dataset HMDB Metabolites of Enzymes
Set type: metabolite
Association: protein-metabolite associations by manual literature curation
Measurement: association by literature curation

Genes (34):
APOA1, APOA4, APOA5, APOB, APOC3, APOE, CD36, CEL, CES1, CETP, CPT1A, CPT1B, CPT2, DGAT1, DGAT2, LIPA, LIPC, LIPE, LIPF, LIPG, LPL, MGLL, MOGAT1, MOGAT2, MOGAT3,
MTTP, P4HB, PLB1, PNLIP, PNLIPRP1, PNLIPRP2, PNPLA3, PNPLA4, SLC27A1

Gene set: TG(16:0/20:3n6/16:1(9Z))
Link: http://www.hmdb.ca/metabolites/HMDB44339
